Organism: Homo sapiens
Source: Harmonizome dataset TargetScan Predicted Nonconserved microRNA Targets
Set type: microRNA
Association: target gene-microRNA associations predicted using nonconserved miRNA seed sequences
Measurement: association by computational motif search

Genes (364):
OCIAD1, ZNF69, SLC50A1, AGL, ABCA9, POLR1F, SPP2, BEND2, ZKSCAN8P1, KLC1, SRSF5, CPS1, SMYD3, PAK6-AS1, PCDHB10, TBC1D12, VPS13B, KIAA0586, CCDC68, PALMD, NUDT19, HSF5, RBM44, COL6A3, ARHGAP18,
NR4A3, SMPDL3A, PPDPFL, PTPRE, NOAZFP, IGFBP3, ERMN, EARS2, ATP6V0E1, GLRA4, G3BP1, CYP2U1, ZNF345, PAM, PDLIM5, PECR, ARRDC2, HRH4, CFAP144, POC1B-GALNT4, TRPA1, DCAF4L1, TOR1B, ELP6, CLCA2,
PAK2, RNF180, TRA2B, ZNF678, TRIM36, CD1D, SYNM, LCE5A, HAL, EPHX2, PDCD5, MROH8, MEIOC, CLEC1A, TICRR, RCN1, PRSS23, DPY19L2, NWD1, PROC, ECRG4, RUBCNL, ALG6, GALNT4, OSMR,
ZNF816, RNPC3, TDRD6, MLF1, PLAAT5, STAG3L4, VSIG10, ZNF501, PRND, ROR1, HAUS2, ERAP1, LRBA, MRPL49, ZNF783, TAF13, SMIM11, PTHLH, CEACAM7, CD5L, FAM177B, HSH2D, TGIF1, MEAK7, COX16,
TDP1, CYP3A4, ADSS2, CA5B, XTBD1, TBC1D8B, RAB6C, DGAT2, TMEM218, SEPTIN10, TDRKH, EDAR, SERPINB2, NEK1, VPS13A, TSNAX, PROS1, OPLAH, IDO2, SLC25A43, AADACL4, FRZB, ERICH6B, TREML2, PAXBP1,
RECQL, SYNJ2BP-COX16, ABCC12, ELL2, ABCD2, DEFA3, IRF8, ZEB1, YPEL5, ATP6V1B1, CNNM1, MYBL1, KIF14, CNPY2, SACM1L, CLCC1, P4HA1, ANKRD22, CTLA4, CPD, CTHRC1, H2BC12, CBX3, PRPF4, FGL2,
DEFB103B, CYTL1, SCN2A, CLIP1, PDGFD, C5orf63, ERCC6L2, CASP8, FERMT2, PRH2, PATL2, MCM10, ZNF418, TMEM79, HBS1L, ZNF410, SPAM1, HAUS6, RFX6, NIN, UBA2, TRAPPC6B, OTUD1, BEST1, CHAC2,
UACA, HOMEZ, CNOT4, CDC25A, SMC6, PIK3CG, LMOD1, OXNAD1, TECPR2, PDCD1LG2, KRTAP13-1, TBK1, LAP3, PAWR, STRA6, ITPR1, POF1B, ANKRD6, JCAD, ZBTB6, IL1RAP, TCEAL1, TMEM62, AR, KRABD5,
CCDC122, TOMM34, BIRC6, PDE4D, ACOX1, PCDHB4, ZNF561, STRAP, GMCL1, BBS9, MAP3K8, ANGPT1, PDZK1, MUC13, KLHL14, DUS1L, ECPAS, OR9Q1, MTREX, ARFIP1, ZNF781, DEFA1, NVL, MTHFD2, CERS2,
FHL2, VPS13D, SLC22A16, ZNF532, ACTA2, GHR, ERI1, ETFBKMT, DEFA1B, SCARF2, FASTKD2, C9orf72, PPP6R3, FLNB, GRM1, MTARC1, TMEM106B, GJA1, EIF2B1, PLCB4, P2RY1, MTRF1, CEP112, STEAP3, ZNF614,
MLIP, CALM2, SORBS2, PTGIS, MYLK, FNDC3A, MAP7D3, TRIM22, H6PD, PLA2G4D, EMC2, ZFP36L2, EXOC1, KCNS3, HOXD10, PRR15, SLC40A1, MECOM, GLE1, HINT3, GARIN5B, MPPED2, COL11A1, ZC3H7A, CAMK2D,
RNF169, DRC11, TCN1, EGFL6, SLC25A37, ATP7A, MEPE, COX20, MRPL19, TNFRSF21, TIPIN, METAP1, SIRT4, PDCD2, ZNF22-AS1, CREBZF, CARTPT, COL21A1, ARPP19, PPAT, TRMT6, KRT12, NEDD1, CARMIL1, STX11,
MAP4, CCNJ, DBF4B, IQCH, PXDN, PLEKHG4, RAB14, ZNF280C, BIK, QRICH1, PNPT1, FFAR2, CYP2C9, TINAG, ZYG11B, RILPL2, NCOA2, COMMD5, BEST3, EPGN, GCSAM, PSKH1, ARPP21, MAP3K7CL, IL2RB,
CNR1, ARL6IP5, DEPDC5, SOX17, FANCF, CLHC1, NDUFAF5, DISC1, ATP2C1, LAMP2, TCEA1, TRIQK, ADO, NGLY1, PRR15L, CILP, ITGB1, ZIM3, POC1B, MXRA7, NECTIN2, SNX3, SPTLC3, TSPAN31, MAP3K21,
IL18BP, PPP2R5A, SCIN, TBX22, RPGR, DUOX2, COPZ1, RNF10, ACTR2, AGTR1, CCNE1, TMEM35B, ASPH, DNAJC24

Gene set: hsa-miR-3910
Link: http://www.targetscan.org/cgi-bin/targetscan/vert_70/targetscan.cgi?mirg=hsa-miR-3910
